# ichthyosis

Organism: Rattus norvegicus
Source: Rat Genome Database disease ontology annotations
Evidence codes: IMP mutant phenotype; ISO sequence orthology

A skin disease characterized by drying and scaling of skin with the accumulation of thick scales and cracks that may be painful or bleed.

Genes annotated directly (24):
- Aagab (alpha- and gamma-adaptin binding protein): ISO from ClinVar PMID:23448244
- Abca12 (ATP binding cassette subfamily A member 12): ISO from ClinVar PMID:25741868
- Abhd5 (abhydrolase domain containing 5, lysophosphatidic acid acyltransferase): ISO from ClinVar PMID:22373837
- Ahcy (adenosylhomocysteinase): ISO from ClinVar PMID:19177456
- Alox12b (arachidonate 12-lipoxygenase, 12R type): ISO from ClinVar PMID:16116617
- Asprv1 (aspartic peptidase, retroviral-like 1): ISO from OMIA PMID:28249031
- Cftr (CF transmembrane conductance regulator): ISO from ClinVar PMID:12007216
- Col7a1 (collagen type VII alpha 1 chain): ISO from ClinVar PMID:28492532
- Dsp (desmoplakin): ISO from ClinVar PMID:25741868
- Gjb2 (gap junction protein, beta 2): ISO from CTD PMID:16172043
- Igfbp3 (insulin-like growth factor binding protein 3): ISO PMID:18780604
- Kmt2d (lysine methyltransferase 2D): ISO from ClinVar PMID:25741868
- Krt1 (keratin 1): ISO from ClinVar PMID:25741868
- Krt2 (keratin 2): susceptibility, ISO PMID:7524919
- Mdm2 (MDM2 proto-oncogene): ISO PMID:24005053 | treatment, IMP PMID:24005053
- Nipal4 (NIPA-like domain containing 4): ISO from ClinVar PMID:15317751
- Pnpla1 (patatin like domain 1, omega-hydroxyceramide transacylase): ISO from CTD PMID:22246504; ISO from ClinVar PMID:25741868
- Rnu6atac (RNA, U6atac small nuclear): ISO from ClinVar PMID:25741868
- Spink5 (serine peptidase inhibitor, Kazal type 5): ISO from ClinVar PMID:25741868
- Spint1 (serine peptidase inhibitor, Kunitz type 1): ISO PMID:18832587
- St14 (ST14 transmembrane serine protease matriptase): ISO from ClinVar PMID:25741868
- Supv3l1 (Suv3 like RNA helicase): ISO from CTD PMID:19145458
- Tgm1 (transglutaminase 1): ISO from ClinVar PMID:25741868
- Tnfrsf13b (TNF receptor superfamily member 13B): ISO from ClinVar PMID:16007087

Genes annotated directly: ISO from ClinVar (4):
- Clcn5 (Cl-/H+ antiporter 5)
- Il2rb (interleukin 2 receptor subunit beta)
- Cic (capicua transcriptional repressor)
- Sts (steroid sulfatase)

Further genes annotated to more specific terms (49):
- Prss8 (serine protease 8)
- Sdr9c7 (short chain dehydrogenase/reductase family 9C, member 7)
- Mefv (MEFV innate immunity regulator, pyrin)
- Cldn1 (claudin 1)
- Carmil2 (capping protein regulator and myosin 1 linker 2)
- Gtf2h5 (general transcription factor IIH subunit 5)
- Krt14 (keratin 14)
- Phgdh (phosphoglycerate dehydrogenase)
- Piga (phosphatidylinositol glycan anchor biosynthesis, class A)
- Lbr (lamin B receptor)
- Jup (junction plakoglobin)
- Krt5 (keratin 5)
- Piezo2 (piezo-type mechanosensitive ion channel component 2)
- Lipn (lipase, family member N)
- Ebp (EBP, cholestenol delta-isomerase)
- Pnpla2 (patatin like domain 2, triacylglycerol lipase)
- Tnnt2 (troponin T2, cardiac type)
- Slc27a4 (solute carrier family 27 member 4)
- Aldh3a2 (aldehyde dehydrogenase 3 family, member A2)
- Ercc2 (ERCC excision repair 2, TFIIH core complex helicase subunit)
- Orai1 (ORAI calcium release-activated calcium modulator 1)
- Stim1 (stromal interaction molecule 1)
- Cirop (ciliated left-right organizer metallopeptidase)
- Cst6 (cystatin E/M)
- Krt10 (keratin 10)
- Casp14 (caspase 14)
- Aloxe3 (arachidonate epidermal lipoxygenase 3)
- Lrp1 (LDL receptor related protein 1)
- Psat1 (phosphoserine aminotransferase 1)
- Flg (filaggrin)
- Vps33b (VPS33B, late endosome and lysosome associated)
- Klk11 (kallikrein related-peptidase 11)
- Mbtps2 (membrane-bound transcription factor peptidase, site 2)
- Elovl1 (ELOVL fatty acid elongase 1)
- Brca2 (BRCA2, DNA repair associated)
- Elovl4 (ELOVL fatty acid elongase 4)
- Sult2b1 (sulfotransferase family 2B member 1)
- Gjb3 (gap junction protein, beta 3)
- Cers3 (ceramide synthase 3)
- Cyp4f39 (cytochrome P450, family 4, subfamily f, polypeptide 39)
- Ugcg (UDP-glucose ceramide glucosyltransferase)
- Srebf1 (sterol regulatory element binding transcription factor 1)
- Mplkip (M-phase specific PLK1 interacting protein)
- Gba1 (glucosylceramidase beta 1)
- Lamb3 (laminin subunit beta 3)
- Nsdhl (NAD(P) dependent 3-beta-hydroxysteroid dehydrogenase NSDHL)
- Ap1b1 (adaptor related protein complex 1 subunit beta 1)
- Gjb4 (gap junction protein, beta 4)
- Pigl (phosphatidylinositol glycan anchor biosynthesis, class L)

Identifier: DOID:1697
Synonyms: ichthyoses; non-syndromic ichthyosis; xeroderma; xerodermas
Parent terms: is a keratosis; is a Skin Abnormalities; is a Infant, Newborn, Diseases
Child terms with annotated genes: Stormorken syndrome (2); autosomal recessive congenital ichthyosis (35); bullous congenital ichthyosiform erythroderma (2); Neu-Laxova syndrome 1 (2); keratosis pilaris atrophicans (2); photosensitive trichothiodystrophy 1 (4); CHIME syndrome (1); Sjogren-Larsson syndrome (2); X-linked ichthyosis (1); ichthyosis vulgaris (3); epidermolytic hyperkeratosis (9); Keratoderma-Ichthyosis-Deafness Syndrome, Autosomal Recessive (1); Ichthyosis, Spastic Quadriplegia, and Mental Retardation (1); Ichthyosis Hystrix (2); Ichthyosis Prematurity Syndrome (1); IFAP Syndrome (3); Ichthyosis with Erythrokeratoderma (1); Lamellar Ichthyosis, Autosomal Dominant Form (1); Ichthyosis Exfoliativa (1); Keratitis-Ichthyosis-Deafness Syndrome (2); ICHTHYOTIC KERATODERMA, SPASTICITY, HYPOMYELINATION, AND DYSMORPHIC FACIAL FEATURES (1); ichthyosis, leukocyte vacuoles, alopecia, and sclerosing cholangitis (1); HID Syndrome (1)
